Organism: Rattus norvegicus
Source: Rat Genome Database disease ontology annotations
Evidence codes: IDA direct assay; IEP expression pattern; IMP mutant phenotype; ISO sequence orthology

Genes annotated directly (192):
- Abca1: ISO from CTD PMID:22022523 | treatment, ISO PMID:29593532
- Abcg1: treatment, ISO PMID:23650230
- Abcg5: ISO from CTD PMID:11138003 | treatment, ISO PMID:29593532
- Abcg8: treatment, ISO PMID:29593532
- Acaca: treatment, ISO PMID:33011372
- Add1: ISO PMID:17082469
- Adipoq: ISO from CTD PMID:18931039 | treatment, ISO PMID:12451000
- Ager: IEP PMID:20835270; ISO from CTD PMID:19939336; ISO PMID:21418204; 2 more | treatment, ISO PMID:22038096
- Agt: ISO from CTD PMID:21925196 | treatment, IMP PMID:22977667
- Ahr (aryl hydrocarbon receptor): ISO from CTD PMID:22228805
- Akt1: severity, ISO PMID:18054314
- Alox15: ISO from CTD PMID:16303615; ISO PMID:18206890
- Alox5: ISO from CTD PMID:16698924
- Alox5ap: ISO from CTD PMID:16698924
- Apoa1: ISO PMID:23078847; ISO from CTD PMID:33861588 | treatment, ISO PMID:18287885
- Apoa4: ISO from CTD PMID:15822908
- Apoe (apolipoprotein E): IMP PMID:30796231; ISO from CTD PMID:11095717; ISO PMID:1411543 | treatment, ISO PMID:7593602
- Bcl2 (BCL2, apoptosis regulator): IEP PMID:33889291
- Bcl3: ISO from CTD PMID:25374339
- Carmn: ISO PMID:34289702 | disease progression, ISO PMID:34289702
- Casp3: treatment, IEP PMID:29213335
- Casr: IEP PMID:22527939; ISO PMID:18852253
- Cav1: treatment, IEP PMID:23675421
- Ccl2: ISO from CTD PMID:12677255 | severity, ISO PMID:15823270 | treatment, ISO PMID:11486244; ISO PMID:23650230
- Ccl3: ISO from CTD PMID:24370436
- Ccl4: ISO from CTD PMID:24370436
- Ccl5: ameliorates, ISO PMID:19122657
- Ccn1: ameliorates, ISO PMID:30917686
- Ccnd1: IEP PMID:33889291
- Ccr5: treatment, ISO PMID:16763157
- Ccr6: ISO PMID:24114205
- Cd36: ISO PMID:19264766; ISO PMID:20037584 | treatment, IEP PMID:26003171
- Cd40: IEP PMID:16317521; ISO PMID:20505314 | treatment, IDA PMID:23984971; IEP PMID:23984971
- Cd40lg: IEP PMID:16317521; ISO PMID:20705757; ISO PMID:21817131 | treatment, IDA PMID:26261622; IEP PMID:23984971
- Cela2a (chymotrypsin like elastase 2A): ISO from CTD PMID:31358993
- Clu: treatment, IDA PMID:15961700
- Cnr2 (cannabinoid receptor 2): ISO from CTD PMID:15815632
- Col4a1: ISO from ClinVar PMID:25741868
- Col4a2: susceptibility, ISO PMID:28642624
- Cpe: ISO PMID:30305673
- Cpt1a: treatment, ISO PMID:23650230
- Crp (C-reactive protein): ISO from CTD PMID:16931792 | disease progression, ISO PMID:18535598
- Csf1: ISO PMID:16166801; ISO PMID:9637704
- Ctnnb1: ameliorates, ISO PMID:35854140
- Ctsb: ISO PMID:12213722
- Ctsd (cathepsin D): ISO PMID:12213722
- Ctsl: ISO PMID:12213722
- Ctss: ISO PMID:12213722
- Cx3cr1: ISO PMID:23887641
- Cyba: ISO from CTD PMID:20720404
- Cyp27a1: ISO from CTD PMID:11166758
- Dab2ip: ISO PMID:31619063
- Dll4: ameliorates, ISO PMID:22699504 | treatment, ISO PMID:30909142
- Dusp5 (dual specificity phosphatase 5): ameliorates, ISO PMID:30529164
- Edn1: treatment, ISO PMID:16806235
- Egln1 (egl-9 family hypoxia-inducible factor 1): treatment, ISO PMID:26848160
- Elovl5: treatment, ISO PMID:29593532
- Ephx2: ISO PMID:20224052
- Esr1: ISO from CTD PMID:11894143 | treatment, ISO PMID:11160157
- Esr2: ISO PMID:21697723
- F11r: ISO PMID:15681301
- F2: treatment, IDA PMID:20979870
- Fas (Fas cell surface death receptor): treatment, IEP PMID:29213335; ISO PMID:29593532
- Faslg: ISO from CTD PMID:15063428
- Fcgr2a (Fc gamma receptor 2A): onset, ISO PMID:19490059
- Fcgr2b: ISO PMID:17053192
- Fgf21: ISO PMID:26047614
- Fgfr2: treatment, ISO PMID:24224032
- Fto: sexual dimorphism, ISO PMID:28253220
- Gpx3 (glutathione peroxidase 3): treatment, IEP PMID:21300352
- Grn: ISO PMID:19321167
- Gstm1: ISO from CTD PMID:19822795
- H19: ISO PMID:28165553; ISO PMID:31054453; ISO PMID:33541284 | ameliorates, ISO PMID:30529164; ISO PMID:31757932; ISO PMID:32945413; 1 more
- Haao: treatment, ISO PMID:31589306
- Hdac4: ameliorates, ISO PMID:35854140
- Hdac9: ISO from CTD PMID:36322813
- Hey1: treatment, ISO PMID:30909142
- Hmgb1: treatment, IEP PMID:20519084
- Hnrnpc: ISO PMID:18508286
- Hp: ISO from CTD PMID:16597321 | treatment, IEP PMID:23665315
- Hrh1: ISO from CTD PMID:25020133
- Hspa1a: ISO from CTD PMID:16513158; ISO PMID:20490736; ISO PMID:22328194
- Hspa1b: ISO PMID:20490736; ISO PMID:22328194
- Icam1: ISO from CTD PMID:12677255
- Ifng: ISO from CTD PMID:9169506
- Igf2: ISO from CTD PMID:11726660
- Ikzf3: susceptibility, ISO PMID:26603569
- Il10: treatment, ISO PMID:29593532
- Il17a (interleukin 17A): treatment, ISO PMID:21300351
- Il18: ISO PMID:16732281 | treatment, IEP PMID:23685195
- Il1b: ISO PMID:21245127 | ameliorates, ISO PMID:35854140
- Il2: ISO PMID:21606463
- Il27: ameliorates, ISO PMID:23729211
- Il6: ISO from CTD PMID:19330073 | ameliorates, ISO PMID:35854140 | treatment, ISO PMID:29593532
- Itgam: ISO PMID:24716741; ISO PMID:30913515 | ameliorates, ISO PMID:32938725
- Jak2: IEP PMID:33889291
- Kcnn4: ameliorates, ISO PMID:18688283
- Kdr: treatment, ISO PMID:17303776
- Khdrbs1: ameliorates, ISO PMID:30529164
- Kl: ISO PMID:11027545
- Ldlr: IMP PMID:22293196; ISO from ClinVar PMID:10657581; ISO from CTD PMID:11947894; 1 more
- Lsm4 (LSM4 homolog, U6 small nuclear RNA and mRNA degradation associated): ISO PMID:33381146
- Lta4h: ISO from CTD PMID:16698924
- Mir126b: exacerbates, ISO PMID:24584117
- Mir140: ISO PMID:30483753; ISO PMID:32965005; ISO PMID:33495827
- Mir145: ameliorates, ISO PMID:29710501
- Mir146a: severity, ISO PMID:31866771
- Mir155 (microRNA 155): ISO PMID:27856635; ISO PMID:28970282 | severity, ISO PMID:31866771 | treatment, ISO PMID:28646427
- Mir17: treatment, ISO PMID:30850242
- Mir20a: ameliorates, ISO PMID:35854140
- Mir21: severity, ISO PMID:31866771
- Mir223: ISO PMID:26065992
- Mmp1: ISO from CTD PMID:21742783 | susceptibility, ISO PMID:11375412
- Mmp2: IEP PMID:16317521 | ameliorates, ISO PMID:31757932 | treatment, ISO PMID:20370796
- Mpo: ISO from CTD PMID:33861588
- Mrpl45: ISO PMID:33381146
- Mthfr: severity, ISO PMID:17899317
- Mtor: ameliorates, ISO PMID:30529164
- Myc: treatment, ISO PMID:35854140
- Mylip: treatment, ISO PMID:29593532
- Nectin2: ISO from CTD PMID:28062492
- Ngf: ISO PMID:11689207
- Ngfr: ISO PMID:11689207
- Nnmt: disease progression, ISO PMID:19307695
- Nod2: ISO PMID:24324141
- Nono: ISO PMID:33626912 | severity, ISO PMID:29673854
- Nos2: ISO from CTD PMID:20720404
- Nos3: ISO PMID:12163452; ISO from CTD PMID:12677255 | susceptibility, ISO PMID:21114134
- Notch1: treatment, ISO PMID:30909142
- Npc1: ISO from CTD PMID:18483620
- Nppb: ISO PMID:22863432 | susceptibility, ISO PMID:19413180
- Npy: severity, ISO PMID:21468772
- Npy1r: ISO PMID:21468772
- Npy2r: ISO PMID:21468772
- Npy5r: ISO PMID:21468772
- Nr1h2: treatment, ISO PMID:29593532; ISO PMID:33011372
- Nr1h3: ISO PMID:15528463 | treatment, ISO PMID:29593532; ISO PMID:33011372
- Nr1h4: ISO from CTD PMID:30996006
- Parp1 (poly (ADP-ribose) polymerase 1): ISO from CTD PMID:18093987; ISO PMID:18093987
- Pdgfd (platelet derived growth factor D): ISO PMID:33381146
- Pdgfrb: treatment, ISO PMID:11413086
- Pecam1: ISO PMID:22053073 | resistance, ISO PMID:17659202 | severity, ISO PMID:21960570
- Pf4: ameliorates, ISO PMID:19122657
- Pgf: ISO PMID:19952000
- Phactr1: exacerbates, ISO PMID:36091033
- Pik3cg: severity, ISO PMID:17483449
- Pla2g2a: ISO from CTD PMID:19237014
- Pla2g7: ISO PMID:12590019; ISO PMID:21970837
- Plat: ISO from CTD PMID:12677255
- Plau: ISO PMID:15096455; ISO PMID:17706748
- Pltp: ISO PMID:12835223
- Pon1: ISO from CTD PMID:16216721; ISO PMID:20182519 | susceptibility, ISO PMID:21427447 | treatment, ISO PMID:16043712; ISO PMID:20660283
- Pon3: ISO PMID:20182519
- Pparg: ISO PMID:15779851; ISO from CTD PMID:18269830
- Ptges3: ISO PMID:14736553
- Ptgis (prostaglandin I2 synthase): ISO PMID:22112851
- Ptgs2: ISO from CTD PMID:20720404
- Rbp4: disease progression, IEP PMID:33889291 | exacerbates, ISO PMID:28122883
- Scd: treatment, ISO PMID:23650230; ISO PMID:29593532; ISO PMID:33011372
- Scd2: treatment, ISO PMID:29593532
- Sell: ISO PMID:21760899
- Selp: IEP PMID:22340239; ISO PMID:19834105
- Sergef: ISO PMID:33381146
- Serpinc1: ISO from ClinVar PMID:17849067
- Serpine1: ISO from CTD PMID:12677255
- Sirt1 (sirtuin 1): IEP PMID:21810449; ISO from CTD PMID:20068143
- Soat1: ameliorates, ISO PMID:31495784
- Socs3: ISO from CTD PMID:19330073
- Sod1: ISO from CTD PMID:20720404 | severity, ISO PMID:20347443
- Sod2: ISO from CTD PMID:12677255
- Srebf1: treatment, ISO PMID:23650230; ISO PMID:29593532; ISO PMID:31601342; 1 more
- Srebf2: treatment, ISO PMID:23650230
- Stat3: IEP PMID:33889291; ISO from CTD PMID:19330073
- Stau1: ISO PMID:33381146
- Timp1: ameliorates, ISO PMID:31757932
- Tlr2: ISO PMID:17466307
- Tlr4: ISO from CTD PMID:12124407
- Tnf: ISO PMID:15823270; ISO from CTD PMID:20720404 | ameliorates, ISO PMID:35854140 | treatment, ISO PMID:29593532
- Tp53 (tumor protein p53): ameliorates, ISO PMID:31757932
- Trim28: ISO from CTD PMID:31351049
- Trpv1: ISO from CTD PMID:21908651
- Ttc39b: treatment, ISO PMID:29593532
- Ttpa (alpha tocopherol transfer protein): ISO from CTD PMID:11095717
- Ubr1: ISO PMID:33381146
- Ucn2: ISO PMID:16026900
- Vcam1: ISO from CTD PMID:12677255 | ameliorates, ISO PMID:35854140
- Vdr (vitamin D receptor): ISO PMID:25801026
- Vegfa: ISO from ClinVar; ISO from CTD PMID:15937083 | ameliorates, ISO PMID:31757932
- Vegfc: ISO PMID:22206010
- Vim (vimentin): ISO PMID:21362765
- Wiz: ISO PMID:33381146
- Wnt1: ameliorates, ISO PMID:35854140

Further genes annotated to more specific terms (23):
- B2m (beta-2 microglobulin)
- Pcsk5 (proprotein convertase subtilisin/kexin type 5)
- Kmt2d (lysine methyltransferase 2D)
- Mmp9 (matrix metallopeptidase 9)
- Agxt2 (alanine-glyoxylate aminotransferase 2)
- Hrg (histidine-rich glycoprotein)
- Bmp8a (bone morphogenetic protein 8a)
- Gch1 (GTP cyclohydrolase 1)
- Itln1 (intelectin 1)
- Myocd (myocardin)
- Il33 (interleukin 33)
- Glul (glutamate-ammonia ligase)
- Kalrn (kalirin, RhoGEF kinase)
- Ppbp (pro-platelet basic protein)
- Capn1 (calpain 1)
- Ldlr<em1Dlli>
- Trpa1 (transient receptor potential cation channel, subfamily A, member 1)
- P2ry12 (purinergic receptor P2Y12)
- Agxt (alanine--glyoxylate aminotransferase)
- Bmp2 (bone morphogenetic protein 2)
- Nox1 (NADPH oxidase 1)
- Ifnb1 (interferon beta 1)
- Sele (selectin E)

Disease: atherosclerosis
An arteriosclerotic cardiovascular disease that is characterized by the build-up of fatty material and calcium deposition in the arterial wall resulting in partial or complete occlusion of the arterial lumen. Disease is located within the tunica intima of large and small arteries.
Identifier: DOID:1936
Synonyms: ALP; Atherogenesis; ATHEROGENIC LIPOPROTEIN PHENOTYPE; ATHS
Parent terms: is a arteriosclerotic cardiovascular disease
Child terms with annotated genes: peripheral artery disease (16); aortic atherosclerosis (15); cerebral atherosclerosis (1); Carotid Intimal Medial Thickness 1 (1); Carotid Atherosclerosis (18)
